decreased susceptibility to Togaviridae infection
Mus musculus, Mouse Genome Informatics, Mammalian Phenotype annotations of single-gene genotypes

decrease in the likelihood that an organism will develop ill effects from infection with a Togaviridae virus or from components of or toxins produced by a Togaviridae virus

Identifier: MP:0020941
Synonyms: resistance to Togaviridae viral infection
Parent terms: is a decreased susceptibility to Riboviria infection; is a abnormal susceptibility to Togaviridae infection
Child terms with annotated genes: decreased susceptibility to Togaviridae infection induced morbidity/mortality (2)

Genes whose perturbation gives this phenotype (3):
- Il1b (interleukin 1 beta): Il1b<tm1Lvp>/Il1b<tm1Lvp> PMID:9971844
- Ldlrad3 (low density lipoprotein receptor class A domain containing 3): Ldlrad3<em1Diam>/Ldlrad3<em1Diam> PMID:33208938; Ldlrad3<em1Diam>/Ldlrad3<em2Diam> PMID:33208938; Ldlrad3<em2Diam>/Ldlrad3<em2Diam> PMID:33208938
- Mxra8 (matrix-remodelling associated 8): Mxra8<em1Diam>/Mxra8<em1Diam> PMID:31484075; Mxra8<em1Diam>/Mxra8<+> PMID:31484075; Mxra8<em2Diam>/Mxra8<em2Diam> PMID:31484075

Further genes annotated to more specific terms (1):
- Socs1 (suppressor of cytokine signaling 1)
